XRN1 (Saccharomyces cerevisiae): relations recorded in curated interaction databases

XRN1 interacts with AAR2 (IntAct) [PMID 16429126]; ADH3 (IntAct) [PMID 16429126]; ALG12 (IntAct) [PMID 16429126]; ARD1 (IntAct) [PMID 16429126]; BUD13 (IntAct) [PMID 11805837]; BUD31 (IntAct) [PMID 16429126]; CDC34 (IntAct/BioGRID) [PMID 16554755]; COQ9 (BioGRID) [PMID 28539364]; CWC22 (IntAct) [PMID 16429126]; DCP1 (IntAct/BioGRID) [PMID 16429126]; DCP2 (IntAct/BioGRID) [PMID 10900456, 16429126, 24569876]; ECM1 (IntAct) [PMID 16429126]; EDC3 (IntAct/BioGRID) [PMID 10900456, 16429126]; ELA1 (IntAct) [PMID 11805837]; ESF1 (IntAct) [PMID 11805837]; FAS1 (IntAct) [PMID 16429126]; GAR1 (IntAct) [PMID 16429126]; GBP2 (IntAct) [PMID 16429126]; GSH1 (IntAct) [PMID 16429126]; IMD2 (IntAct) [PMID 16429126]; IMD3 (IntAct/BioGRID) [PMID 16429126]; IMD4 (IntAct/BioGRID) [PMID 16429126]; KNS1 (IntAct/BioGRID) [PMID 20489023]; KRI1 (IntAct/BioGRID) [PMID 16429126]; LSM1 (IntAct/BioGRID) [PMID 10747033, 14759368, 16429126, 16554755].
XRN1 interacts with LSM2 (IntAct/BioGRID) [PMID 10900456, 16429126, 16554755]; LSM3 (IntAct/BioGRID) [PMID 10747033, 14759368, 16429126, 16554755, 19740761]; LSM4 (IntAct/BioGRID) [PMID 10900456, 16429126, 16554755]; LSM5 (IntAct/BioGRID) [PMID 14759368, 16429126, 16554755]; LSM6 (IntAct/BioGRID) [PMID 14759368, 16429126, 16554755]; LSM7 (IntAct/BioGRID) [PMID 16429126, 16554755]; LSM8 (IntAct/BioGRID) [PMID 9207794, 10900456, 16554755]; LSP1 (IntAct/BioGRID) [PMID 16429126, 16554755]; MRPL10 (IntAct/BioGRID) [PMID 16429126]; MRPL15 (IntAct) [PMID 16429126]; MRPL16 (IntAct) [PMID 16429126]; MRPL20 (IntAct) [PMID 16429126]; MRPL22 (IntAct) [PMID 16429126]; MRPL23 (IntAct) [PMID 16429126]; MRPL28 (IntAct) [PMID 16429126]; MRPL35 (IntAct) [PMID 16429126]; MRPL39 (IntAct) [PMID 16429126]; MRPL51 (IntAct) [PMID 16429126]; MRPL9 (IntAct) [PMID 16429126]; MRPS5 (IntAct) [PMID 16429126]; MSL1 (IntAct) [PMID 16429126]; MUS81 (IntAct) [PMID 11805837]; NAB2 (BioGRID) [PMID 19840948]; NHP2 (IntAct) [PMID 16429126]; NOC4 (BioGRID) [PMID 29361028].
XRN1 interacts with NOP58 (BioGRID) [PMID 21558325]; NOT3 (IntAct) [PMID 16429126]; NRD1 (IntAct/BioGRID) [PMID 16429126]; NRP1 (IntAct) [PMID 16429126]; PAB1 (IntAct/BioGRID) [PMID 16429126, 22836166]; PRP19 (BioGRID) [PMID 11804584]; PTK1 (IntAct/BioGRID) [PMID 20489023]; PUS7 (IntAct) [PMID 16429126]; PWP1 (IntAct) [PMID 16429126]; RPF2 (IntAct/BioGRID) [PMID 16429126, 21926967]; RPS20 (IntAct) [PMID 16429126]; RRP12 (IntAct) [PMID 16429126]; RRP8 (IntAct) [PMID 16429126]; SEN1 (IntAct) [PMID 16429126, 18342605]; SHQ1 (IntAct) [PMID 16429126]; SKP2 (IntAct) [PMID 11805837]; SSA1 (IntAct/BioGRID) [PMID 19536198, 23217712, 26217697]; SSA2 (IntAct) [PMID 16429126, 19536198]; SYS1 (IntAct) [PMID 16429126]; TAF1 (IntAct) [PMID 16429126]; TIF1 (IntAct) [PMID 16429126]; TOM1 (BioGRID) [PMID 27552055]; TPS2 (IntAct) [PMID 16429126]; TYW1 (IntAct) [PMID 16429126]; UTP15 (IntAct) [PMID 11805837].
XRN1 interacts with UTP23 (IntAct) [PMID 16429126].